90S preribosome assembly
Saccharomyces cerevisiae S288C, Gene Ontology annotations

The aggregation, arrangement and bonding together of proteins and RNA molecules to form a 90S preribosome. The 90S preribosome represents the complex that forms on the primary rRNA transcript before it splits into the small subunit and large subunit portions.

Identifier: GO:0034463
Parent terms: is a protein-RNA complex assembly; part of cytosolic ribosome assembly
Aspect: biological process
Evidence codes: IDA direct assay; IMP mutant phenotype

Genes annotated directly (3):
- ETS1-1 (miscRNA): involved in, IDA PMID:32213618
- ETS1-2 (miscRNA): involved in, IDA PMID:32213618
- RRP5 (Rrp5p): involved in, IMP PMID:24239293
